Organism: Rattus norvegicus
Source: Rat Genome Database disease ontology annotations
Evidence codes: IDA direct assay; IEP expression pattern; ISO sequence orthology

Genes annotated directly (39):
- Vdr (vitamin D receptor): susceptibility, ISO PMID:24796371
- Ccbe1 (collagen and calcium binding EGF domains 1): ISO from ClinVar PMID:22239599
- Muc1 (mucin 1, cell surface associated): severity, ISO PMID:18025794
- Cat (catalase): IDA PMID:19693467
- Cd209d (CD209d molecule): ISO PMID:20050784
- Sftpa1 (surfactant protein A1): ISO PMID:17264398 | susceptibility, ISO PMID:11105614
- Nfkbia (NFKB inhibitor alpha): exacerbates, ISO PMID:23487427
- Casp3 (caspase 3): IEP PMID:26431790
- Casp8 (caspase 8): IEP PMID:26431790
- H19 (H19 imprinted maternally expressed transcript): ameliorates, ISO PMID:33285606
- Cd209c (CD209c molecule): ISO PMID:20050784
- Gstt1 (glutathione S-transferase theta 1): susceptibility, ISO PMID:24120392
- Mbl2 (mannose binding lectin 2): susceptibility, ISO PMID:22882323
- Bax (BCL2 associated X, apoptosis regulator): IEP PMID:26431790
- Ccl7 (C-C motif chemokine ligand 7): ISO PMID:16888287
- Dag1 (dystroglycan 1): ISO PMID:17196572
- Flt1 (Fms related receptor tyrosine kinase 1): ISO PMID:22003089
- Edn1 (endothelin 1): IEP PMID:20647310
- Mif (macrophage migration inhibitory factor): ISO PMID:18097062
- Pogz (pogo transposable element derived with ZNF domain): ISO from ClinVar PMID:25741868
- Serpine1 (serpin family E member 1): ISO PMID:25140773
- Chi3l1 (chitinase 3 like 1): ISO PMID:20558631
- Txn1 (thioredoxin 1): ISO from CTD PMID:20812253
- Postn (periostin): ISO from CTD PMID:22363622
- Il1b (interleukin 1 beta): ISO PMID:15539764; ISO from CTD PMID:16813970
- Gstp1 (glutathione S-transferase pi 1): susceptibility, ISO PMID:14726935
- Epas1 (endothelial PAS domain protein 1): treatment, IEP PMID:23065129
- Cxcl1 (C-X-C motif chemokine ligand 1): IEP PMID:19951473
- Tnf (tumor necrosis factor): severity, ISO PMID:15286263
- Casp9 (caspase 9): IEP PMID:26431790
- Sftpd (surfactant protein D): ISO PMID:17264398
- Tp53 (tumor protein p53): IEP PMID:26431790
- Sftpb (surfactant protein B): ISO PMID:15102713; ISO PMID:17264398 | susceptibility, ISO PMID:12424586; ISO PMID:26045806
- Hif1a (hypoxia inducible factor 1 subunit alpha): IEP PMID:26431790 | treatment, IEP PMID:23065129
- Mmp9 (matrix metallopeptidase 9): ISO PMID:19097983
- Bid (BH3 interacting domain death agonist): IEP PMID:26431790
- Scgb1a1 (secretoglobin family 1A member 1): ISO PMID:11435254
- Gstm1 (glutathione S-transferase mu 1): susceptibility, ISO PMID:24120392
- Il1rn (interleukin 1 receptor antagonist): ISO PMID:15539764 | susceptibility, ISO PMID:22882323

Shown not to apply (1):
- Tnf : no association, ISO PMID:15286263

Disease: bronchopulmonary dysplasia
A lung disease that is characterized by underdeveloped lungs in newborns that can be easily irritated or inflamed after birth resulting in damage to the alveoli of the lungs and bronchi. Most newborns who develop BPD are born more than 10 weeks before their due dates, weigh less than 2 pounds at birth, and have breathing problems.
Identifier: DOID:11650
Synonyms: bronchopulmonary dysplasia of newborn; bronchopulmonary dysplasias; Chronic lung disease of prematurity; Neonatal chronic lung disease; neonatal chronic respiratory disease; perinatal bronchopulmonary dysplasia
Parent terms: is a Ventilator-Induced Lung Injury; is a Premature Infant Diseases
